THSD4-AS1
Homo sapiens, Enrichr library lncHUB lncRNA Co-Expression

Set type: genes whose expression correlates most with the named gene across public RNA-seq samples
Resource: https://amp.pharm.mssm.edu/lnchub/

Genes (100):
- ADAM20 (ADAM metallopeptidase domain 20)
- AFG2A (AAA ATPase AFG2A)
- ALMS1 (ALMS1 centrosome and basal body associated protein)
- ANKRD12 (ankyrin repeat domain 12)
- ANKRD26 (ankyrin repeat domain 26)
- ANKRD30A (ankyrin repeat domain 30A)
- ANKRD36 (ankyrin repeat domain 36)
- ANKRD36B (ankyrin repeat domain 36B)
- ARHGAP32 (Rho GTPase activating protein 32)
- ARHGEF38 (Rho guanine nucleotide exchange factor 38)
- ARID2 (AT-rich interaction domain 2)
- ASH1L (ASH1 like histone lysine methyltransferase)
- BLTP1 (bridge-like lipid transfer protein family member 1)
- BTRC (beta-transducin repeat containing E3 ubiquitin protein ligase)
- C20orf144 (chromosome 20 open reading frame 144)
- CCDC158 (coiled-coil domain containing 158)
- CCDC30 (coiled-coil domain containing 30)
- CCDC7 (coiled-coil domain containing 7)
- CD160 (CD160 molecule)
- CDR1 (cerebellar degeneration related 1)
- CEP350 (centrosomal protein 350)
- CLMN (calmin)
- CT62 (cancer/testis associated 62)
- DCDC1 (doublecortin domain containing 1)
- DENND1B (DENN domain containing 1B)
- DNAAF11 (dynein axonemal assembly factor 11)
- DNAH14 (dynein axonemal heavy chain 14)
- DUX4 (double homeobox 4)
- EFCAB6 (EF-hand calcium binding domain 6)
- ELOA3BP (elongin A3 family member B, pseudogene)
- ELOA3DP (elongin A3 family member D, pseudogene)
- ELOA3P (elongin A3, pseudogene)
- ERBB4 (erb-b2 receptor tyrosine kinase 4)
- GAD1 (glutamate decarboxylase 1)
- GARIN6 (golgi associated RAB2 interactor family member 6)
- GREB1L (GREB1 like retinoic acid receptor coactivator)
- HERC1 (HECT and RLD domain containing E3 ubiquitin protein ligase family member 1)
- HMBOX1 (homeobox containing 1)
- KIAA0825 (KIAA0825)
- KIAA1328 (KIAA1328)
- KIF27 (kinesin family member 27)
- LRBA (LPS responsive beige-like anchor protein)
- MARCHF1 (membrane associated ring-CH-type finger 1)
- MINDY4B (MINDY family member 4B)
- MYO3B (myosin IIIB)
- MYSM1 (Myb like, SWIRM and MPN domains 1)
- NBPF10 (NBPF member 10)
- NBPF11 (NBPF member 11)
- NBPF14 (NBPF member 14)
- NBPF19 (NBPF member 19)
- NBPF20 (NBPF member 20)
- NBPF26 (NBPF member 26)
- NBPF4 (NBPF member 4)
- NBPF6 (NBPF member 6)
- NEBL (nebulette)
- NEK10 (NIMA related kinase 10)
- NOS1AP (nitric oxide synthase 1 adaptor protein)
- NOTCH2NLA (notch 2 N-terminal like A)
- NPY5R (neuropeptide Y receptor Y5)
- NR2E3 (nuclear receptor subfamily 2 group E member 3)
- OR13G1 (olfactory receptor family 13 subfamily G member 1)
- OR14A2 (olfactory receptor family 14 subfamily A member 2)
- OR1L4 (olfactory receptor family 1 subfamily L member 4)
- OR1L6 (olfactory receptor family 1 subfamily L member 6)
- OR4K15 (olfactory receptor family 4 subfamily K member 15)
- OR51I2 (olfactory receptor family 51 subfamily I member 2)
- OR52W1 (olfactory receptor family 52 subfamily W member 1)
- PATJ (PATJ crumbs cell polarity complex component)
- PBOV1 (prostate and breast cancer overexpressed 1)
- POTEC (POTE ankyrin domain family member C)
- POTED (POTE ankyrin domain family member D)
- POU5F2 (POU domain class 5, transcription factor 2)
- PSD3 (pleckstrin and Sec7 domain containing 3)
- RNF113B (ring finger protein 113B)
- SPATA12 (spermatogenesis associated 12)
- SPATA31G1 (SPATA31 subfamily G member 1)
- SPICE1 (spindle and centriole associated protein 1)
- STH (saitohin)
- TAS2R3 (taste 2 receptor member 3)
- TEX53 (testis expressed 53)
- TMA16 (translation machinery associated 16 homolog)
- TTC6 (tetratricopeptide repeat domain 6)
- ULK4 (unc-51 like kinase 4)
- USF3 (upstream transcription factor family member 3)
- USP17L2 (ubiquitin specific peptidase 17 like family member 2)
- USP17L7 (ubiquitin specific peptidase 17 like family member 7)
- VPS13B (vacuolar protein sorting 13 homolog B)
- ZBED6 (zinc finger BED-type containing 6)
- ZBTB37 (zinc finger and BTB domain containing 37)
- ZNF236 (zinc finger protein 236)
- ZNF407 (zinc finger protein 407)
- ZNF417 (zinc finger protein 417)
- ZNF484 (zinc finger protein 484)
- ZNF552 (zinc finger protein 552)
- ZNF586 (zinc finger protein 586)
- ZNF587B (zinc finger protein 587B)
- ZNF717 (zinc finger protein 717)
- ZNF782 (zinc finger protein 782)
- ZNF814 (zinc finger protein 814)
- ZNF91 (zinc finger protein 91)
